Fxr1
Mus musculus, miEAA, NPInter mature

microRNAs (13):
mmu-miR-130a-3p mmu-miR-130b-3p mmu-miR-130c mmu-miR-148a-3p mmu-miR-148b-3p mmu-miR-152-3p mmu-miR-19a-3p mmu-miR-19b-3p mmu-miR-301a-3p mmu-miR-301b-3p mmu-miR-6341 mmu-miR-6389 mmu-miR-721
